erythroblast
Homo sapiens, Harmonizome dataset TISSUES Curated Tissue Protein Expression Evidence Scores

Any of the nucleated cells normally found only in bone marrow that develop into erythrocytes. (BRENDA Tissue and Enzyme Source Ontology, BTO_0001571)

Set type: tissue
Association: protein-tissue associations by integrating evidence from manual literature curation
Measurement: association by literature curation

Genes (39):
- ACHE (acetylcholinesterase (Yt blood group))
- ADD1 (adducin 1)
- ADD2 (adducin 2)
- ALDH1A1 (aldehyde dehydrogenase 1 family member A1)
- ARG1 (arginase 1)
- ARG2 (arginase 2)
- ATP2B1 (ATPase plasma membrane Ca2+ transporting 1)
- ATP2B4 (ATPase plasma membrane Ca2+ transporting 4)
- BBS1 (Bardet-Biedl syndrome 1)
- BLVRB (biliverdin reductase B)
- BMI1 (BMI1 proto-oncogene, polycomb ring finger)
- CAT (catalase)
- CD44 (CD44 molecule (IN blood group))
- CD47 (CD47 molecule)
- CD58 (CD58 molecule)
- CTSE (cathepsin E)
- CYB5A (cytochrome b5 type A)
- CYB5R3 (cytochrome b5 reductase 3)
- DAZAP2 (DAZ associated protein 2)
- DMTN (dematin actin binding protein)
- EPB41 (erythrocyte membrane protein band 4.1)
- EPB42 (erythrocyte membrane protein band 4.2)
- GATA1 (GATA binding protein 1)
- GFUS (GDP-L-fucose synthase)
- GLO1 (glyoxalase I)
- GSR (glutathione-disulfide reductase)
- LANCL1 (LanC like glutathione S-transferase 1)
- MPP1 (MAGUK p55 scaffold protein 1)
- MT1E (metallothionein 1E)
- PCMT1 (protein-L-isoaspartate (D-aspartate) O-methyltransferase)
- PGK1 (phosphoglycerate kinase 1)
- PLSCR1 (phospholipid scramblase 1)
- PRDX2 (peroxiredoxin 2)
- PRDX6 (peroxiredoxin 6)
- PUDP (pseudouridine 5'-phosphatase)
- RHCE (Rh blood group CcEe antigens)
- SKP1 (S-phase kinase associated protein 1)
- SRP19 (signal recognition particle 19)
- STOM (stomatin)
